# positive regulation of protein homooligomerization

Organism: Homo sapiens
Source: Gene Ontology annotations
Aspect: biological process
Evidence codes: IDA direct assay

Any process that activates or increases the frequency, rate or extent of protein homooligomerization.

Genes annotated directly (1):
- ABCA3 (ATP binding cassette subfamily A member 3): involved in, IDA PMID:27352740

Identifier: GO:0032464
Synonyms: up regulation of protein homooligomerization; up-regulation of protein homooligomerization; upregulation of protein homooligomerization
Parent terms: is a positive regulation of protein oligomerization; is a regulation of protein homooligomerization
Regulates: positively regulates protein homooligomerization
